microRNA set: CCACAGG
Species: Gallus gallus
Database: miEAA, miRBase Seed family mature

microRNAs (1):
gga-miR-6612-5p
